# mitochondrial electron transport, cytochrome c to oxygen

Organism: Bos taurus
Source: Gene Ontology annotations
Aspect: biological process
Evidence codes: IBA biological aspect of ancestor; IEA electronic annotation

The transfer of electrons from cytochrome c to oxygen that occurs during oxidative phosphorylation, mediated by the multisubunit enzyme known as complex IV.

Genes annotated directly: involved in, IEA (19):
LOC132343906 COX7A2L COX7A1 LOC132344161 LOC132343845 LOC101903567 A0A3Q1M1C3 A0A3Q1MZQ1 LOC132346172 COX8A COX8B COX7B2 A0A3Q1LGX7 LOC783202 A0ABI0NMN6 A0A3Q1LKB8 A0ABI0NMX6 COX7B COX7A2

Genes annotated directly: involved in, IEA; IBA (7):
A0A3Q1M132 COX4I1 COX4I2 COX5A COX5B COX7C LOC101906743

Genes annotated directly: involved in, IBA (6):
- COX3 (cytochrome c oxidase subunit III)
- CYCS (cytochrome c, somatic)
- COX6A1 (cytochrome c oxidase subunit 6A1)
- COX6A2 (cytochrome c oxidase subunit 6A2)
- CYCT (cytochrome c, testis)
- MT-CO3

Identifier: GO:0006123
Parent terms: is a aerobic electron transport chain; part of mitochondrial ATP synthesis coupled electron transport
